# BCOR complex

Organism: Macaca mulatta
Source: Gene Ontology annotations
Aspect: cellular component
Evidence codes: IEA electronic annotation

A protein-containing complex that monoubiquitinates histone H2A on K119, thus it facilitates the maintenance of the transcriptionally repressive state of some genes, such as BCL6. It consists of the corepressor BCOR or BCORL1, a Polycomb group (PcG) and a SCF ubiquitin ligase subcomplexes. In mammals, the core subunits of the complex include the PcG and PcG-associated proteins NSPC1, RING1, RNF2, and RYBP and the components of the SCF ubiquitin ligase, SKP1, and FBXL10.

Genes annotated directly (1):
- BCOR (BCL6 corepressor): part of, IEA

Identifier: GO:0140261
Synonyms: BCL6 corepressor (BCOR) complex; BCOR/BCORL1 complex; non-canonical BCOR-PRC1.1 complex; non-canonical PRC1-BCOR complex; PRC1.1 complex
Parent terms: is a nuclear ubiquitin ligase complex
